3,7-Dimethoxyflavone
Homo sapiens, DSigDB

Evidence: ChEMBL activity

Targets (2):
- CYP3A4 (cytochrome P450 family 3 subfamily A member 4): Potency 10000.0 nM
- HSD17B10 (hydroxysteroid 17-beta dehydrogenase 10): Potency 631.0 nM
